TG(22:2(13Z,16Z)/18:3(9Z,12Z,15Z)/18:4(6Z,9Z,12Z,15Z))
Homo sapiens, Harmonizome dataset HMDB Metabolites of Enzymes

Link: http://www.hmdb.ca/metabolites/HMDB54575
Set type: metabolite
Association: protein-metabolite associations by manual literature curation
Measurement: association by literature curation

Genes (34):
APOA1, APOA4, APOA5, APOB, APOC3, APOE, CD36, CEL, CES1, CETP, CPT1A, CPT1B, CPT2, DGAT1, DGAT2, LIPA, LIPC, LIPE, LIPF, LIPG, LPL, MGLL, MOGAT1, MOGAT2, MOGAT3,
MTTP, P4HB, PLB1, PNLIP, PNLIPRP1, PNLIPRP2, PNPLA3, PNPLA4, SLC27A1
